disruption by host of symbiont cells
Homo sapiens, Harmonizome dataset GO Biological Process Annotations 2015

Any process in which an organism has a negative effect on the functioning of the symbiont's cells. The symbiont is defined as the smaller of the organisms involved in a symbiotic interaction. (Gene Ontology, GO_0051852)

Link: http://amigo.geneontology.org/amigo/term/GO:0051852
Set type: biological process

Genes (7):
- CAMP (cathelicidin antimicrobial peptide)
- CTSG (cathepsin G)
- ELANE (elastase, neutrophil expressed)
- MBL2 (mannose binding lectin 2)
- NCF1 (neutrophil cytosolic factor 1)
- TREM1 (triggering receptor expressed on myeloid cells 1)
- TUSC2 (tumor suppressor 2, mitochondrial calcium regulator)
